Organism: Mus musculus
Source: UniBind robust binding sites (part 3 of 4)
Method: ChIP-seq peaks with a well-placed motif match, within 1000 bases of a transcription start site; from most of the collection's experiments

Genes with a site, most supported first, continued:
Top2b, Gm2237, Gng2, Saysd1, Ecd, Fam149b, Pofut4, Camk2g, Gm30108, Vcl, Ap3m1, Adk, Kat6b, Samd8, Gm23502, Zfp503, C130012C08Rik, ENSMUSG00000114288, Gm26660, Zmiz1, Gm47920, Gm32307, Gm47921, Ppif, Slmap,
Gm7565, Arf4, ENSMUSG00000090861, Hesx1, Il17rd, ENSMUSG00000093034, Ccdc66, Lrtm1, Tkt, Prkcd, Sfmbt1, Stimate, Pbrm1, Gnl3, Uqcc5, Bap1, Phf7, Sh3bp5, Gm49252, Gm49309, Gm22876, Ncoa4, Ogdhl, Ercc6, Gm28651,
Tmem273, Wdfy4, Gm49029, ENSMUSG00000115745, Glud1, Shld2, 9230112D13Rik, Wapl, ENSMUSG00000115007, Ccser2, ENSMUSG00000089901, Ear-ps10, Gm49101, Txndc16, Gpr137c, Gm49123, Ddhd1, Mir5131, ENSMUSG00000086124, Cgrrf1, ENSMUSG00000061510, Wdhd1, Socs4, Gm49150, Mapk1ip1l,
Fbxo34, Atg14, Ap5m1, Exoc5, Naa30, Parp2, Rpph1, Tep1, Gm26782, Klhl33, Osgep, Apex1, Gm49342, Pnp, Zfp219, Gm49086, Hnrnpc, Chd8, Gm43766, Mettl3, Gm43551, Traj45, Traj44, Mrpl52, ENSMUSG00000096030,
Prmt5, Haus4, Ajuba, Psmb5, 1700123O20Rik, Acin1, Slc7a8, Gm17772, ENSMUSG00000072492, ENSMUSG00000100162, Dhrs4, Carmil3, Pck2, Psme1, Rnf31, Psme2, Ipo4, Tm9sf1, Gm49299, Mdp1, Tinf2, Gm49067, Sdr39u1, Gzmc, Mphosph8,
Btf3-ps18, Ift88, Xpo4, Ska3, Mrpl57, Zdhhc20, Micu2, ENSMUSG00000097303, Cdadc1, Gm47694, Mir719, Spata13, Sacs, Arl11, Gm49298, Spryd7, Dleu2, ENSMUSG00000097997, ENSMUSG00000098626, Ints6, Ctsb, Fdft1, Neil2, Gata4, Xkr6,
Kif13b, Nuggc, Pbk, Esco2, Ptk2b, ENSMUSG00000114618, Bnip3l, Mir6539, Dock5, ENSMUSG00000114446, Egr3, 9930012K11Rik, Pdlim2, Gm49417, Hr, Nudt18, Dmtn, Xpo7, Rcbtb2, Lpar6, Rb1, Sucla2, Esd, Lrch1, Rubcnl,
Lrrc63, Lcp1, ENSMUSG00000089733, Zc3h13, Cog3, Tpt1, Tsc22d1, Gm30246, Ccdc122, Lacc1, Gm49001, Gm49002, Dnajc15, Rgcc, Kbtbd7, Sugt1, Tdrd3, Tbc1d4, Lmo7, ENSMUSG00000088971, Gm34589, Mir5130, Kctd12, ENSMUSG00000114980, Scel,
Rbm26, Gm24207, 4930449E01Rik, Spry2, Tgds, Stk24, Gm33299, Dock9, Selenop, Fbxo4, Card6, Rpl37, Ttc33, ENSMUSG00000087532, ENSMUSG00000088749, Rictor, Osmr, Wdr70, Nup155, Nadk2, Lmbrd2, Skp2, Spef2, Rai14, 4930556M19Rik,
Gm5468, ENSMUSG00000089639, Zfp622, Ank, Otulinl, Dap, Gm49296, Ropn1l, Gm49208, Atpsckmt, ENSMUSG00000115140, Mtdh, Rpl30, ENSMUSG00000115685, 4930413F20Rik, Nipal2, Vps13b, ENSMUSG00000115829, Cox6c, Rnf19a, Gm34150, Ankrd46, Pabpc1, Ywhaz, ENSMUSG00000093021,
Gm10384, Gm34529, Gm16137, Gm15940, Rrm2b, ENSMUSG00000115249, Ubr5, Gm49312, Gm8705, Klf10, Azin1, 2310043O21Rik, Atp6v1c1, Slc25a32, Dcaf13, Lrp12, ENSMUSG00000115230, Gm49254, Oxr1, Eif3e, Ebag9, Trps1, Mir1907, Eif3h, Rad21,
Ccn3, ENSMUSG00000115200, Zhx2, Derl1, 9130401M01Rik, Fbxo32, Gm15943, ENSMUSG00000115576, Tmem65, Tyw2, Rnf139, Gm49356, Washc5, Nsmce2, Trib1, Gm19510, ENSMUSG00000097493, Gm37947, Myc, ENSMUSG00000099295, ENSMUSG00000101167, Cyrib, ENSMUSG00000115646, Efr3a, Tmem71,
Zfat, ENSMUSG00000093387, Chrac1, Ago2, Dennd3, Slc45a4, Arc, Them6, Gm17189, Gm37042, ENSMUSG00000102028, 9030619P08Rik, Zfp41, ENSMUSG00000099034, Top1mt, Mafa, Gfus, Zfp623, Zfp707, Sack1h, Iqank1, ENSMUSG00000089396, Scrib, Plec, Grina,
ENSMUSG00000115946, Mir3079, Oplah, Exosc4, Cyc1, Sharpin, Maf1, Mroh1, Scx, Hsf1, Bop1, Dgat1, Fbxl6, Slc52a2, Gpt, Slc33a2, Lrrc14, Recql4, Gm17271, Arhgap39, Zfp7, Gm49527, Commd5, Rpl8, 1110038F14Rik,
ENSMUSG00000086467, Apol8, Txn2, Foxred2, Ift27, Gm49694, Ncf4, Gm36738, Card10, Lgals2, Lgals1, Gcat, Micall1, Polr2f, 1700088E04Rik, Gm10863, Maff, Csnk1e, Ddx17, Cby1, Fam227a, Josd1, Cbx7, Gm24204, Enthd1,
ENSMUSG00000058357, Slc25a17, Xpnpep3, St13, Rbx1, Rangap1, Tef, Gm17597, Tob2, Ccdc134, Septin3, Smdt1, Cyp2d22, Gm19267, Cyp2d26, Nfam1, Serhl, Gm17206, Rrp7a, ENSMUSG00000116338, Mcat, Parvb, Nup50, Atxn10, Mirlet7b,
Pkdrej, Trmu, Gm49548, Gramd4, Cerk, ENSMUSG00000086424, Gm22818, Brd1, Zbed4, Creld2, Alg12, Hdac10, Plxnb2, Sbf1, Ncaph2, Lmf2, Sco2, Chkb, C230037L18Rik, Alg10, Mir7648, Abcd2, Prickle1, ENSMUSG00000116237, Tmem117,
Ano6, ENSMUSG00000097643, Gm49173, Arid2, Scaf11, Pced1b, Rpap3, Rapgef3, Slc48a1, Tmem106c, Asb8, Kansl2, Spmip11, Gm29331, Fkbp11, Gm49442, Tuba1b, ENSMUSG00000116223, Tuba1c, Troap, Gm34284, Kcnh3, Tmbim6, ENSMUSG00000116250, Cox14,
Gm20564, Larp4, ENSMUSG00000100084, Dip2b, Atf1, Tmt1a, Slc11a2, Gm5475, Smagp, Bin2, Acvr1b, Mir6962, Krt7, Gm671, Gm49434, Eif4b, Spryd3, Itgb7, Slc61a1, Pfdn5, Myg1, Pcbp2, Map3k12, Tarbp2, Atf7,
ENSMUSG00000052414, Atp5mc2, Mir688, Cbx5, Copz1, Zfp385a, Naa60, Gm20695, Coro7, Cdip1, Anks3, Dnaaf8, Rogdi, Nagpa, Alg1, Pmm2, Tmem186, Carhsp1, Gm25805, Tekt5, Gm21859, ENSMUSG00000093897, Litaf, Snn, ENSMUSG00000076258,
Zc3h7a, Snx29, Gm9961, Parn, Bfar, Pphln1-ps1, Pla2g10, Pdxdc1, ENSMUSG00000098652, Nde1, Marf1, Gm15868, Cebpd, Spidr, Pkp2, Fgd4, Ppm1f, Mapk1, Gm9974, Sdf2l1, Ube2l3, Tmem191, Snap29, Pi4ka, Lztr1,
Thap7, Gm49785, P2rx6, Lrrc74b, Klhl22, Ess2, AA914427, Slc25a1, Dgcr6, Rtn4r, Zdhhc8, ENSMUSG00000087556, Septin5, Gm49601, Or2aj5, Cyp2ab1, Eif2b5, Dvl3, Gm16618, Ap2m1, Magef1, 1300002E11Rik, Gm49607, Gm5962, Liph,
Senp2, Tra2b, Gm49582, Dnajb11, Tbccd1, Rfc4, ENSMUSG00000116733, C730014E05Rik, St6gal1, BC106179, Rtp4, Bcl6, Gm37419, Gm49518, Gm26834, Hes1, Cpn2, Fam43a, Ppp1r2, Gm46560, Pigz, Gm49731, Pigx, Cep19, Rnf168,
Ubxn7, Tm4sf19, Gm9556, Gm26769, Heg1, Itgb5, Umps, Gm15829, Gm49594, ENSMUSG00000116840, Parp9, Dtx3l, Csta2, Stfa3, Hcls1, Polq, Ndufb4, ENSMUSG00000084602, Gpr156, Nr1i2, Pla1a, Adprh, ENSMUSG00000097576, Cd80, Tmem39a,
B4galt4, Gm9968, Zdhhc23, Naa50, Atp6v1a, Spice1, Cd200r4, BC016579, Gm15591, Abhd10, Ift57, ENSMUSG00000022639, Mir5118, Senp7, Tfg, Tbc1d23, ENSMUSG00000097896, Gm37458, Dcbld2, ENSMUSG00000086827, Cpox, Cldnd1, Riox2, Arl6, 4930547E14Rik,
Pros1, Epha3, 4930453N24Rik, ENSMUSG00000116643, Samsn1, Gm25916, Mir155hg, App, Cct8, B130034C11Rik, Map3k7cl, Bach1, Krtap13-22, Synj1, Mir6367, Gm7860, Ifngr2, Tmem50b, ENSMUSG00000085337, Dnajc28, Son, Gart, Clic6, ENSMUSG00000097139, 1810053B23Rik,
1700029J03Rik, Gm49961, Cbr1, Dop1b, Chaf1b, Hlcs, Dyrk1a, Gm31641, ENSMUSG00000085329, Hmgn1, Gm49928, Igsf5, Gm49948, Itgb2l, Mx1, Fam3b, Mx2, C2cd2, Gm49797, Gm41517, Zdhhc14, 3300005D01Rik, Tmem181a, Dynlt1f, Ezr,
ENSMUSG00000023809, Fndc1, Rsph3a, Gm1604a, Sft2d1, 4930506C21Rik, Gm49987, 4930452A19Rik, Qki, Gm16168, Map3k4, 4732491K20Rik, Slc22a3, Acat2, ENSMUSG00000085705, Dact2, Gm34510, Wdr27, 1600012H06Rik, Prdm9, Lix1, Zfp160, Zfp54, Zfp51, Gm49691,
Zfp983, ENSMUSG00000117070, Zfp994, Gm7072, Zfp13, Hcfc1r1, Thoc6, Pkmyt1, Paqr4, 9530082P21Rik, Flywch1, Srrm2, Elob, Prss30, Prss22, Prss27, Pdpk1, Atp6v0c, Abca3, Abca17, E4f1, Pgp, Mlst8, Tbl3, Rps2,
Snora64, Snora78, ENSMUSG00000090101, Msrb1, Jpt2, Ift140, Cramp1, Clcn7, Tsr3, Gnptg, Ube2i, Lmf1, Ciao3, Antkmt, 1700022N22Rik, Decr2, Pgap6, Mrpl28, Fam234a, Luc7l, Gm50007, Gm50269, Dusp1, ENSMUSG00000094969, Bnip1,
ENSMUSG00000098586, Phf1, Bak1, Ggnbp1, Mir7677, Mir7214, Gm10505, Hmga1, Gm49774, Smim29, ENSMUSG00000116884, Rps10, ENSMUSG00000087387, Gm49804, Ilrun, Bltp3a, Gm49801, Anks1, Tcp11, Gm50238, ENSMUSG00000002250, Fance, Rpl10a, Gm49889, ENSMUSG00000095947,
Mapk14, Mapk13, Brpf3, Gm49864, ENSMUSG00000087693, Kctd20, ENSMUSG00000117080, Stk38, Srsf3, Gm16196, ENSMUSG00000117007, Cdkn1a, ENSMUSG00000117050, Rab44, Pi16, Pim1, Gm26885, Cmtr1, Btbd9, Gm50240, Tff3, Pde9a, Gm50102, Pknox1, ENSMUSG00000093323,
U2af1, Gm49999, Sik1, Pdxk-ps, ENSMUSG00000097305, Brd4, Gm26549, Wiz, Cyp4f39, Cyp4f16, Cyp4f40, Zfp871, ENSMUSG00000091968, Cyp4f13, Zfp952, Zfp101, Myo1f, Zfp414, Rab11b, ENSMUSG00000090952, Ndufa7, Rps28, Kifc1, Zbtb22, Tapbp,
Gm19412, Rgl2, ENSMUSG00000092512, AA388235, Rxrb, Brd2, Gm50336, H2-DMa, Gm20493, H2-DMb2, Tap2, Gm20496, H2-Eb1, ENSMUSG00000092415, Btnl2, ENSMUSG00000083522, Btnl4, Gm20462, Gpsm3, Agpat1, Fkbpl, Gm20461, Tnxb, Mir6971, Nelfe,
Skic2, Cfb, Ehmt2, Slc44a4, 1110038B12Rik, Gm25744, Vars1, Vwa7, Msh5, Abhd16a, D17H6S53E, Gm20522, Bag6, Atp6v1g2, Nfkbil1, Ddx39b, Gm22589, Gm25128, H2-Q5, H2-Q6, H2-Q10, Vars2, Ddr1, ENSMUSG00000093921, Ier3,
Flot1, Mdc1, Nrm, ENSMUSG00000098716, Dhx16, Atat1, Mrps18b, Ppp1r10, Abcf1, ENSMUSG00000092368, H2-T24, H2-T27, Gm8810, Gm9574, Gm20495, Rpp21, Trim39, Trim26, ENSMUSG00000092239, Ppp1r11, Polr1has, Polr1h, Ubd, H2-M3, Or14q1-ps1,
H2-M2, Or5v1b, ENSMUSG00000106106, ENSMUSG00000118642, 9130008F23Rik, Cd2ap, Tnfrsf21, Mep1a, Slc25a27, Cyp39a1, ENSMUSG00000089849, Supt3, Cdc5l, B230354K17Rik, Gm17080, Mymx, Mrpl14, Tmem63b, 1600014C23Rik, Gm41584, Mrps18a, Gtpbp2, Polh, Xpo5, Cul9,
Klc4, Rrp36, Mea1, Klhdc3, Cnpy3, Rpl7l1, Ubr2, Tomm6, Tomm6os, Tfeb, Mdfi, Foxp4, Trem1, Treml6, Gm45330, Kif6, Rftn1, Tbc1d5, Kat2b, Sult1c2, Sult1c2-ps1, Sh3gl1, Chaf1a, Ubxn6, Sema6b,
Dpp9, Mir7b, A230051N06Rik, Plin3, Mir6977, Ptprs, Lonp1, Ndufa11, Vmac, Nrtn, Dus3l, Clpp, Khsrp, Slc25a23, Dennd1c, Trip10, Nudt12, Pja2, Ppp4r1, Twsg1, Ankrd12, Ddx11, Themis3, Zbtb14, ENSMUSG00000073374,
Gm20703, ENSMUSG00000097154, Myl12a, Gm49909, Emilin2, Smchd1, Gm18738, Spdyaos, Wdr43, ENSMUSG00000117637, Lbh, Dpy30, Spast, Slc30a6, Nlrc4, Yipf4, Gm31645, Birc6, ENSMUSG00000092979, Gm18649, Rmdn2, Cyp1b1, Atl2, Hnrnpll, Gemin6,
Dhx57, Morn2, ENSMUSG00000117375, Map4k3, ENSMUSG00000054957, Gm29052, Gm19689, Eml4, Haao, Gm19696, Thada, Slc3a1, 2010106C02Rik, Epas1, Rhoq, Ttc7, ENSMUSG00000117486, Gm28676, ENSMUSG00000117414, Fbxo11, Gm1976, Gm6225, Jcad, Svil, Kif5b,
ENSMUSG00000117519, Epc1, Mir1893, Gm28529, ENSMUSG00000117359, Rab18, Wac, ENSMUSG00000117505, Gm35232, Thoc1, Usp14, Esco1, Snrpd1, 4930563E18Rik, Ttc39c, Gm50063, Cabyr, Osbpl1a, Impact, Hrh4, ENSMUSG00000117536, Ss18, Taf4b, Trappc8, Rnf125,
Mep1b, Mir6360, Gm23207, Zfp397, Galnt1, Slc25a46, ENSMUSG00000092124, ENSMUSG00000091561, Sft2d3, Gm16344, Map3k2, Bin1, ENSMUSG00000097413, Stard4, Epb41l4aos, Gm23639, Gm50265, Apc, Fam13b, Etf1, Sil1, Gm50149, Matr3, Prob1, Cxxc5,
ENSMUSG00000100320, Pura, Ankhd1, Sra1, Slc35a4, Apbb3, Tmco6, Ndufa2, Ik, Pcdhb21, Taf7, 3222401L13Rik, Rnf14, Gm23205, Arhgap26, Nr3c1, ENSMUSG00000118117, Yipf5, Prelid2, ENSMUSG00000117753, Tcerg1, Dcp2, Mcc, A930012L18Rik, Trim36,
ENSMUSG00000103616, Pggt1b, ENSMUSG00000046487, ENSMUSG00000088804, Ticam2, Tmed7, Eif1a, Ap3s1, Atg12, Hsd17b4, Cd63-ps, Gm27026, Csnk1g3, Zfp608, Gm4221, ENSMUSG00000118153, Prrc1, ENSMUSG00000086607, Slc27a6, Rbm22, Tcof1, Hmgxb3, Slc26a2, ENSMUSG00000093026, Mir378a,
Arhgef37, Adrb2, Gm9949, Fbxo38, Spink10, Apcdd1, Gm50128, Txnl1, Wdr7, Gm22567, Oacyl, Gm50234, Gm50166, Gnal, Mppe1, Impa2, Tubb6, 4930503L19Rik, Stard6, Mbd2, Gm50126, Smad4, Elac1, Me2, Cxxc1,
Mbd1, Myo5b, ENSMUSG00000086333, 2010010A06Rik, Zbtb7c, Smad2, Ier3ip1, ENSMUSG00000117732, Ark2n, ENSMUSG00000056682, A330094K24Rik, F830208F22Rik, Slc14a1, 4931439C15Rik, Adnp2, Naa12, Txnl4a, Ctdp1, Gm50209, Nfatc1, 4930445N18Rik, Gm50413, Gm50419, Ptgr3, ENSMUSG00000089410,
Fbxo15, Tmx3, Tesmin, Kmt5b, ENSMUSG00000082848, Ndufs8, Gm50327, Gm16312, Gstp2, Coro1b, Clcf1, ENSMUSG00000117873, ENSMUSG00000117718, Kdm2a, Rce1, Rbm4, Rbm14, Gm21992, Dpp3, Peli3, Gm54420, Brms1, Tmem151a, Sf3b2, Gm50203,
ENSMUSG00000117959, Fosl1, Snx32, Gm31166, Ap5b1, Rnaseh2c, Map3k11, Pcnx3, Gm50315, Ehbp1l1, Znrd2, Gm50387, Ltbp3, Malat1, Gm37376, ENSMUSG00000098865, ENSMUSG00000098543, ENSMUSG00000043488, Neat1, ENSMUSG00000098974, ENSMUSG00000098986, Dpf2, Gm42067, Pola2, Mrpl49,
Fau, Tm7sf2, Vps51, Cdca5, Zfpl1, Sac3d1, Batf2, Atg2a, Ehd1, Gm14963, Rasgrp2, Nrxn2, Gm50151, Gpr137, Bad, Vegfb, Nudt22, Trpt1, Otub1, Naa40, Rcor2, Atl3, Tmem179b, Taf6l, Zbtb3,
Hnrnpul2, Ttc9c, Bscl2, Uqcc3, Ints5, Ganab, B3gat3, Mta2, Scgb1a1, ENSMUSG00000118100, Gm50324, Gm50343, Gm50345, Gm50346, Rab3il1, Fads1, Cd5, Slc15a3, ENSMUSG00000118027, Prpf19, Ccdc86, Ms4a8a, Ms4a1, Ms4a7, Osbp,
Or4d11, ENSMUSG00000111118, Gm47242, Fam111a, Psat1, Gnaq, Gna14, Carnmt1, Rorb, Anxa1, C730002L08Rik, ENSMUSG00000053279, Zfand5, Gda, 2410080I02Rik, Klf9, ENSMUSG00000096796, Gm50310, Pabir1, Zng1, Dock8, Smarca2, Rfx3, Cdc37l1, Jak2,
Plgrkt, Cd274, ENSMUSG00000117964, Brd10, Gm50373, Ranbp6, Cstf2t, A1cf, Sgms1, Sgms1os1, Atad1, Gm29946, Rnls, Ankrd22, Lipa, Pank1, Kif20b, ENSMUSG00000093373, Btaf1, Marchf5, Cpeb3, Hhex, Gm38345, Myof, Cep55,
ENSMUSG00000069554, Ffar4, Slc35g1, Noc3l, Cyp2c53-ps, Cyp2c70, Pdlim1, Sorbs1, Zfp518a, Mir8092, Tm9sf3, Pik3ap1, Pgam1, Hoga1, Pi4k2a, Marveld1, Gm6937, ENSMUSG00000118354, Entpd7, Erlin1, Bloc1s2, Gm50323, Gm50334, Scd4, Hif1an,
Sfxn3, Kazald1, Btrc, ENSMUSG00000114673, Fbxw4, Nolc1, Nfkb2, 4833438C02Rik, Cuedc2, Mir146b, Gm24610, As3mt, Taf5, Calhm2, Sh3pxd2a, Sfr1, Gsto1, Gsto2, Cfap58, ENSMUSG00000097636, Dusp5, Gm50394, Smc3, Gm50402, Pdcd4,
Acsl5, Tcf7l2, Habp2, Casp7, Plekhs1, Adrb1, Ccdc186, Ablim1, Fhip2a, B230217O12Rik, Gfra1, Emx2, Emx2os, ENSMUSG00000053117, Prlhr, Cacul1, ENSMUSG00000092655, Prdx3, Zfp950, Gm4242, Rpp38, Meig1, Fam107b, Gm23691, Frmd4a,
ENSMUSG00000086430, Sec61a2, ENSMUSG00000085818, Echdc3, ENSMUSG00000085716, Gm28641, Taf3, Atp5f1c, Kin, Gm37851, Gm13293, Il2ra, Pter, Rsu1, Gm13270, Arl5b, Nsun6, Plxdc2, Mir7655, Mllt10, Dnajc1, 4930426L09Rik, Pip4k2a, 4930447M23Rik, Msrb2,
Otud1, Arhgap21, Gm13375, Gad2, Pdss1, ENSMUSG00000069136, Gm13357, Abi1, Acbd5, ENSMUSG00000081648, Il1rn, Gm13415, Dph7, Pnpla7, Mrpl41, ENSMUSG00000065798, Nsmf, ENSMUSG00000092845, Gm53031, Nrarp, Tor4a, Nelfb, Ndor1, Tmem203, Tprn,
Uap1l1, Clic3, Paxx, Lcn12, Camsap1, Ubac1, Nacc2, Tmem250, Lhx3, Dnlz, ENSMUSG00000086779, Inpp5e, Sec16a, 0610009E02Rik, Egfl7, Agpat2, Snhg7os, Surf6, Cacfd1, Slc2a6, AA645442, Vav2, Wdr5, Gm25541, Gm13421,
Ppp1r26, Spaca9, Ak8, Setx, Ntng2, 6530402F18Rik, Cercam, Odf2, Set, Zdhhc12, Kyat1, ENSMUSG00000098794, Gm16323, Ier5l, Ntmt1, Tor1a, Gpr107, D330023K18Rik, Exosc2, Nup214, Pomt1, ENSMUSG00000086216, Dnm1, Bbln, Ptges2,
Eeig1, Dpm2, Pip5kl1, ENSMUSG00000075405, Ak1, Fpgs, Cdk9, Mir2861, Mir3960, Rpl12, Garnl3, Gm13537, Mapkap1, Gapvd1, Hspa5, Traf1, Gsn, Ggta1, ENSMUSG00000081841, 9030204H09Rik, Ttll11, Mrrf, Rbm18, ENSMUSG00000087187, Ptgs1,
Gm13556, ENSMUSG00000084124, Gm13474, Scai, Ppp6c, Qtman, Zeb2os, ENSMUSG00000098566, ENSMUSG00000098367, ENSMUSG00000098320, Gm25338, ENSMUSG00000083866, Orc4, Mbd5, Epc2, Mmadhc, Gm13483, 1700057H21Rik, Gm13494, Tnfaip6, Arl5a, A430018G15Rik, ENSMUSG00000084938, 4930555B11Rik, Gpd2,
ENSMUSG00000054181, Cytip, Gm13546, Acvr1c, Gm13574, ENSMUSG00000086603, Marchf7, Cd302, Tank, Dpp4, Galnt3, Gm28638, Gm13616, Ttc21b, Gm37666, Dhrs9, Bbs5, Ppig, Phospho2, Cfap210, Ssb, Hat1, Metap1d, Map3k20, Rps13-ps8,
Sp3os, Wipf1, Chn1, Atf2, Atp5mc3, Agps, Ift70a2, Plekha3, Sestd1, Cerkl, Dusp19, Gm13684, Gm13711, Selenoh, Med19, Tmx2, Gm28635, Clp1, Serping1, P2rx3, Ssrp1, Aplnr, Or4c121, Or4c123, Or4c126,
ENSMUSG00000085471, Fnbp4, Kbtbd4, Ndufs3, Ptpmt1, ENSMUSG00000091037, Celf1, Rapsn, Slc39a13, Spi1, Madd, Nr1h3, Pacsin3, Cstpp1, Ckap5, Arhgap1, Zfp408, Harbi1, Atg13, ENSMUSG00000075036, Dgkz, Pex16, Cry2, ENSMUSG00000085261, Gm10804,
Alkbh3, Hsd17b12, Ttc17, Gm10800, Trim44, Cd44, Ehf, Cat, Abtb2, Caprin1, Fbxo3, 4931422A03Rik, Gm13885, Prrg4, Eif3m, Pax6, Elp4, Immp1l, Lpcat4, Slc12a6, ENSMUSG00000096764, Emc7, Fmn1, Arhgap11a, Aqr,
Meis2, G630016G05Rik, ENSMUSG00000086328, Spred1, Thbs1, Gm13986, Gpr176, Eif2ak4, Bub1b, Pak6, Plcb2, Phgr1, Ccdc32, Knl1, ENSMUSG00000084015, Vps18, Ndufaf1, Gm28042, ENSMUSG00000087458, Jmjd7, Ehd4, Vps39, Zfp106, Snap23, Haus2,
Lrrc57, Stard9, Ubr1, Tmem62, Mapda, Lcmt2, Ppip5k1, Pdia3, Catsper2, Ell3, Serf2, Gm22953, Hypk, Spg11, B2m, Sord, Duoxa2, Duox2, ENSMUSG00000081219, Coxfa4l3, Slc30a4, Secisbp2l, Cops2, Galk2, Dtwd1,
Fam227b, Atp8b4, Gabpb1, ENSMUSG00000098024, Trpm7, Sppl2a, Itpripl1, Ciao1, Tmem127, Bcl2l11, Gm29010, Zc3h8, ENSMUSG00000103532, Ckap2l, Gm14023, Il1a, Gm25703, Il1b, ENSMUSG00000086637, Vps16, Pced1a, Mrps26, 4930473A02Rik, Ubox5, Fastkd5,
Adissp, ENSMUSG00000087405, Cenpb, Adra1d, 5330413P13Rik, Rassf2, Gm14052, Slc23a2, Gm14051, Tmem230, Cds2, AU019990, Shld1, ENSMUSG00000086650, Tmx4, ENSMUSG00000081243, Snap25, Mkks, Slx4ip, Gm56450, Btbd3, Rpl26-ps5, Dstn, Rrbp1, Kat14,
Pet117, ENSMUSG00000092833, Gm11763, Naa20, Ralgapa2, Xrn2, Cd93, Cstdc2, Cst3, Entpd6, Abhd12, Nsfl1c, Fam110a, Csnk2a1, Tbc1d20, Sox12, Defb25, Mcts2, Plagl2, Asxl1, 2500004C02Rik, Commd7, Dnmt3b, ENSMUSG00000079000, Cdk5rap1,
1700003F12Rik, Gm14215, Raly, Procr, Cnbd2, Scand1, Gm14173, ENSMUSG00000076230, Gm14225, Rab5if, 5430405H02Rik, Dsn1, Rbl1, Manbal, Tgm2, Lbp, Ralgapb, Gm14205, Dhx35, Gm826, Mafb, Top1, Zhx3, Srsf6, Fitm2,
ENSMUSG00000053353, Ttpal, Pkig, Dbndd2, ENSMUSG00000088226, Snx21, Acot8, Zswim3, Ctsa, Neurl2, Pltp, Pcif1, Slc12a5, Trp53rka, ENSMUSG00000085274, Sulf2, ENSMUSG00000085129, ENSMUSG00000093063, Trp53rkb, Arfgef2, Ddx27, Ptgis, Gm11475, ENSMUSG00000085914, Gm20431,
Peds1, Cebpb, Gm14321, ENSMUSG00000087684, ENSMUSG00000085411, Ptpn1, Adnp, Mocs3, Dpm1, ENSMUSG00000093752, Zfp217, Mims2, Tfap2c, Pck1, Pmepa1, Pmepa1os, Rab22a, Ppp4r1l-ps, Vapb, Stx16, Npepl1, Gnas, Zfp972, Zfp971, Ppp1r3d,
Fam217b, Taf4, 4921531C22Rik, Psma7, Ss18l1, Hrh3, Cables2, Mrgbp, Gid8, Abhd16b, Uckl1, Samd10, Tcea2, Rgs19, Polr3k, Pex2, Gm16685, Gm37647, Zbtb10, Fabp5, Gm38335, Impa1, Zfand1, Sirpd, Sirpb1c,
Ythdf3, Pde7a, ENSMUSG00000048106, Hltf, Gyg1, Gm29137, Gm17935, Gm43674, Tbl1xr1, Fndc3b, Egfem1, Lrrc31, Gpr160, Phc3, Zmat3, Pik3ca, Zfp639, Mfn1, Actl6a, Fxr1, Gm43077, Dcun1d1, ENSMUSG00000085655, Acad9, Exosc9,
Ccna2, Bltp1, Afg2a, Nudt6, 1700017G19Rik, Intu, Plk4, Larp1b, D3Ertd751e, Sclt1, ENSMUSG00000102715, Gm37203, Gm5103, ENSMUSG00000104241, Naa15, Rab33b, Setd7, Mgst2, Gm37170, ENSMUSG00000102510, Foxo1, Gm20402, ENSMUSG00000065926, Cog6, Tm4sf4,
Wwtr1, ENSMUSG00000088570, Siah2, 4930593A02Rik, ENSMUSG00000036381, P2ry13, P2ry12, Aadac, Miso1, Ssr3, ENSMUSG00000048916, ENSMUSG00000103620, Ccnl1, Gm37305, Shox2, Rarres1, Mfsd1, Smc4, Arl14, Ppm1l, Gm17214, Nmd3, Serpini1, Pdcd10, Gm3513,
Etfdh, 4930579G24Rik, Gask1b, ENSMUSG00000087902, Plrg1, Tmem131l, Mnd1, Fbxw7, Gm38313, Gatb, ENSMUSG00000085527, Cd1d1, Mrpl24, Iqgap3, Mef2d, Cct3, Tsacc, Smg5, Pmf1, Slc25a44, Sema4a, Lmna, Rab25, Arhgef2, ENSMUSG00000093390,
Rit1, ENSMUSG00000104333, Gon4l, Ash1l, Dap3, Clk2, Thbs3, Mtx1, Mir92b, Efna1, Efna4, ENSMUSG00000097004, Adar, Ube2q1, 4632404H12Rik, Il6ra, Gm42809, Hax1, Gm19710, Ltap1, Ubap2l, Gm53012, Tpm3, Gm24185, Rab13,
Rps27, Jtb, Slc39a1, Dennd4b, Gatad2b, Ints3, Chtop, S100a13, S100a1, S100a16, S100a6, Gm37752, Sprr2a3, ENSMUSG00000104135, Them4, Tuft1, ENSMUSG00000085250, Selenbp2, Gm15264, Pogz, Zfp687, ENSMUSG00000085956, Sema6c, Cdc42se1, Mllt11,
Mindy1, Cers2, ENSMUSG00000093424, Setdb1, Arnt, Ctsk, Ctss, Hmgb1-ps5, Golph3l, Gm42671, Ensa, ENSMUSG00000106383, Mcl1, Aph1a, Anp32e, Mtmr11, Bola1, H2ac21, Gm15444, H2ac18, Gm20634, ENSMUSG00000064796, Terc, Txnip, ENSMUSG00000087610,
Pex11b, Gm42957, Gphr, Acp6, Bcl9, Pde4dip, Gm5544, Gm42821, Gdap2, Wdr3, Gm43121, Tent5c, ENSMUSG00000106227, Cd2, Csde1, Trim33, Gm43387, Hipk1, Gm15471, Gm43065, ENSMUSG00000104973, Lrig2, ENSMUSG00000105659, Gm29572, Ppm1j,
Mov10, ENSMUSG00000105355, ENSMUSG00000104835, Dennd2d, Gm43070, Lrif1, Cd53, A630076J17Rik, Lamtor5, Strip1, ENSMUSG00000078604, Csf1, ENSMUSG00000089664, Gstm3, Gstm1, Amigo1, Psma5, ENSMUSG00000085102, Gm12523, Gm43099, Cfap276, ENSMUSG00000088185, Gm43435, Tmem167b, Gpsm2,
Eeig2, Rnpc3, S1pr1, Gm9889, Extl2, Rtca, Dbt, Lrrc39, Sass6, Trmt13, Slc72a1, Gm43191, Slc35a3, Agl, Ptbp2, Rwdd3, Alg14, A730020M07Rik, F3, Gm43823, Abcd3, Abca4, Gm43157, Dnttip2, Gm43569,
Gm43568, Pde5a, Sec24d, Snora24, ENSMUSG00000104960, ENSMUSG00000105233, Ank2, Larp7, Zgrf1, Tifa, Fam241a, Elovl6, Gm35986, Egf, 6330410L21Rik, Gar1, Rpl34, Gm42997, Gm43351, ENSMUSG00000106268, Gimd1, Ints12, Gstcd, Nfkb1, Gm9408,
ENSMUSG00000088932, Dapp1, Trmt10a, Mttp, Adh4, Gm43724, Rap1gds1, Gbp7, Gbp3, Gbp2, Gtf2b, Gm24457, ENSMUSG00000105811, ENSMUSG00000106361, Odf2l, Col24a1, Syde2, Mcoln2, Ssx2ip, Ctbs, Spata1, Gng5, Prkacb, Fubp1, Dnajb4,
Msh4, Acadm, Cryz, Tyw3, 1810013D15Rik, Cth, Wls, Tmem68, Tgs1, Lyn, ENSMUSG00000055216, Gm24337, Ubxn2b, ENSMUSG00000085295, Sdcbp, Nsmaf, Chd7, ENSMUSG00000085558, Ndufaf6, Dpy19l4, Pdp1, 1700123M08Rik, ENSMUSG00000085027, Cibar1, Runx1t1,
Otud6b, Mir6400, Nbn, Rmdn1, Wwp1, 4930480G23Rik, Usp45, Ufl1, Bach2os, Casp8ap2, Mdn1, ENSMUSG00000081592, Pnrc1, Zfp292, C9orf72, ENSMUSG00000084828, Aco1, 4930509K18Rik, Aptx, ENSMUSG00000056412, B4galt1, Nfx1, Ubap2, Kif24, Nudt2,
Fam219a, Dnai1, Rpp25l, Galt, Il11ra1, Dnajb5, Atosb, ENSMUSG00000096974, Rusc2, Gba2, Rgp1, Clta, Gne, Grhpr, Polr1e, Tomm5, Exosc3, Dcaf10, Gm829, Aldh1b1, Stra6l, Tdrd7, Xpa, Trim14, Gm16731,
Col15a1, Nr4a3, Aldob, Nipsnap3b, Abca1, Mexis, Fktn, Tmem38b, n-R5s185, Zfp462, Epb41l4b, Gm12530, ENSMUSG00000083979, Susd1, Hsdl2, Snx30, Slc31a2, Slc31a1, Fkbp15, Wdr31, Bspry, Alad, Col27a1, Orm3, Orm2,
Tex53, Trim32, Tlr4, Gm11751, Rasef, ENSMUSG00000085034, Kdm4c, ENSMUSG00000085482, Zdhhc21, ENSMUSG00000096801, Snapc3, Bnc2, Cntln, ENSMUSG00000081862, Rraga, Haus6, Hacd4, Gm13282, ENSMUSG00000094498, Gm13283, Ifna4, Gm12602, Tusc1, Caap1, Plaa,
Ift74, ENSMUSG00000085835, Fggy, Usp1, Gm12705, Pgm1, Leprot, Mier1, Gm17662, Fyb2, Prkaa2, ENSMUSG00000086172, Ttc22, Mroh7, Fam151a, Tmem59, Tceanc2, Magoh, Zyg11a, Coa7, 8030443G20Rik, Osbpl9, Ttc39a, Ttc39aos1, Rnf11,
9630013D21Rik, Cyp4b1, Efcab14, Tex38, Lrrc41, Uqcrh, Rad54l, Tspan1, Gpbp1l1, Gm25137, Mutyh, Toe1, Zswim5, Hectd3, ENSMUSG00000086890, Dynlt4, Plk3, Rps8, Gm26330, Snord55, Kif2c, Dmap1, Atp6v0b, Ipo13, Kdm4a,
Hyi, Med8, Szt2, Gm12862, Slc2a1, Ccdc30, Gm8439, Cited4, Zmpste24, Ppt1, Cap1, Mfsd2a, ENSMUSG00000086443, Ndufs5, Mtf1, Cdca8, Airim, Gnl2, Dnali1, Stk40, Eva1b, Thrap3, Adprs, Ago3, Ago1

Transcription factor: Vdr (vitamin D (1,25-dihydroxyvitamin D3) receptor)
